Compound: nocodazole
Species: Homo sapiens
Database: DSigDB
Evidence: PubChem bioassay activity

Targets (17):
- ABCB1 (ATP binding cassette subfamily B member 1)
- GMNN (geminin DNA replication inhibitor): Potency 0.1158 uM; Potency 0.1585 uM; Potency 0.2114 uM; Potency 0.2371 uM
- NFE2L2 (NFE2 like bZIP transcription factor 2): Potency 0.7497 uM; Ratio Potency (uM) 1.41221 uM
- MDM2 (MDM2 proto-oncogene)
- NR0B1 (nuclear receptor subfamily 0 group B member 1): IC50 0.83338 uM
- NR1H4 (nuclear receptor subfamily 1 group H member 4)
- AHR (aryl hydrocarbon receptor): Potency 3.7578 uM; AhR Potency (uM) 5.30804 uM
- TDP1 (tyrosyl-DNA phosphodiesterase 1): Potency 0.0461 uM; Potency 0.0517 uM; Potency 0.0531 uM; Potency 0.075 uM
- AR (androgen receptor): Ratio Potency (uM) 0.189959 uM; Potency 0.2131 uM
- CFTR (CF transmembrane conductance regulator)
- MDM4 (MDM4 regulator of p53)
- PPARG (peroxisome proliferator activated receptor gamma)
- VDR (vitamin D receptor)
- CYP1A2 (cytochrome P450 family 1 subfamily A member 2)
- PAX8 (paired box 8)
- ATAD5 (ATPase family AAA domain containing 5): Potency 2.2297 uM; Potency 2.31 uM
- STK33 (serine/threonine kinase 33)
